# TFEB (transcription factor EB)

Organism: Homo sapiens
Source: ChEA3 tissue library, circulatory
Content: genes co-expressed with the factor in samples of this tissue

Co-expressed genes (300):
DPH7 HEXD APBA3 UNK SH3GL1P1 CCDC57 POLM PI4KAP2 AP000347.2 ATG16L2 STX16-NPEPL1 GGA1 UNC13D YJEFN3 FCHO1 RTEL1-TNFRSF6B ASPSCR1 CLDN15 ENDOV FCSK ANKRD9 PLEKHM1P1 PLEKHH3 ZNF276 DUSP8
PLCH2 ANKMY1 OAZ3 SNX15 HSD17B1 ALS2CL BICRA RPH3AL GTF2IRD1 STAG3 ZBTB48 CORO6 ABCA7 ABCB4 PGS1 CYBC1 MED9 SLC22A20P RP11-235E17.2 MAP3K14 MAU2 RFX2 RNF166 ZFHX2 DHRS1
SIGLEC16 MRTFA PILRB SDK1 NPIPB11 C22orf39 RHBDF2 RP11-34P13.15 SFXN5 MLLT6 ZFPM1 PHOSPHO1 FAM157A PRICKLE3 PTPRVP ABCB9 EP400P1 TEPSIN MMP25 LIME1 EME2 INPP5J STAG3L5P UNKL ELFN2
LPAR2 SGSM2 ZNF517 MGAT5B ACSF2 THEMIS2 PHF12 FRS3 ENO3 TSPY5P KIF12 TMEM63A EVL RP11-599B13.6 CAPN10 ZNF592 FBRSL1 L3MBTL1 UCN KRABD3 GDF1 LMTK3 RP3-449O17.1 RNF208 STKLD1
VPS37D KLHL26 CCDC120 ZNF837 PCDHGC4 GMIP EGFL8 ZNF865 BRF1 CHKB-CPT1B SLC9A5 TSPEAR KAT8 DTX2P1 KRTAP5-2 MICALL2 CLEC16A DENND3 F8A2 CCDC154 ANKRD23 CLEC4GP1 CCDC28B ALOX12 TCF15
TEN1-CDK3 AC018755.16 NEURL2 RP11-460E7.8 CTD-2135J3.4 GTPBP3 RP11-302M6.4 CBARP CHAD HSD17B1P1 ASIC3 LCAT FAM3D AC129492.1 TTC6 AL365202.1 FAM171A2 PLPPR3 TRIM73 SCNN1D LRCH4 CLK3 CCDC183 DUX4L50 SYNGR1
ZGLP1 CLN3 MUTYH CTXN1 ITGA2B PPP1R13L RP11-290H9.2 RRP7BP HGFAC COL11A2 RIN3 ENGASE ZNF385A KMT2B RP11-514P8.6 PPP2R3B PCSK4 COL27A1 MARCHF9 FAM131C CHCHD10 MROH1 KIF28P ZXDC PLCD3
ZNF628 SYNGR2 DNASE1L2 WDR91 HES7 WDR59 SNORC LCN6 CPAMD8 HSD11B1L SLC12A9 TMEM86B EXD3 RP4-669L17.8 DRC3 ATG2A SAMD10 ARRB2 DNHD1 SLC2A8 BBS5 CROCCP2 TBC1D3 SLC25A21 HINFP
GAPDHP45 ANO9 TMC6 TNK2 CCDC88B PLEKHA6 DTX2 TPGS1 CTU1 SAXO4 SH3GL1P3 IMPDH1P10 SHC2 STARD10 SAP25 TRMT44 CASKIN2 PLA2G6 CCDC69 TBC1D3D LMTK1 RELT EHMT1 AP5Z1 ADAT3
ZNF775 TRIM74 GRID2IP CCDC40 RAI1 RHPN1 ADAMTS10 CRY2 PVRIG2P C11orf91 CICP14 OR10AC1 RP11-262H14.5 COLQ ZNF653 SDCBP2 HOXB8 NUTM2A HBQ1 SLC8B1 RILP WDR90 MPZ ABHD8 ZNF219
LTB4R2 PPP1R3F GPAA1P1 ZNF444 CEL SLC45A1 FAM193B MVB12B SH2B1 TMEM74B MIR1199 RP11-206L10.2 RP11-100G15.7 CHFR CACNA2D4 KDM4B SAFB2 CMTM1 NCKAP5L MEF2B PHF1 SS18L1 PTCD1 CASP9 SLC26A11
CDRT4 AC093838.4 CARD9 GET4 DUSP8P5 REX1BD PPP1R37 FOXO6 ZNF767P ZNF687 MAP3K10 ABCG4 FAM193A URAHP GLI4 AP1G2 ZNF316 RAPGEFL1 XRCC3 TPCN2 MADCAM1 ZFTRAF1 CDK10 RP11-887P2.3 RECQL5
